Organism: Homo sapiens
Source: miEAA, miRPathDB GO Biological process mature

microRNAs (9):
hsa-miR-557, hsa-let-7c-3p, hsa-miR-450b-5p, hsa-miR-3680-3p, hsa-miR-1276, hsa-miR-1-3p, hsa-miR-196a-5p, hsa-miR-196b-5p, hsa-miR-507

microRNA set: positive regulation by host of symbiont cAMP-mediated signal transduction
